cellular response to starvation
Drosophila melanogaster, Gene Ontology annotations

Any process that results in a change in state or activity of a cell (in terms of movement, secretion, enzyme production, gene expression, etc.) as a result of deprivation of nourishment.

Identifier: GO:0009267
Parent terms: is a cellular response to nutrient levels; is a cellular response to stress; is a response to starvation
Child terms with annotated genes: cellular response to nitrogen starvation (5); cellular response to amino acid starvation (19); cellular response to glucose starvation (2); cellular response to sucrose starvation (1)
Aspect: biological process
Evidence codes: IBA biological aspect of ancestor; IDA direct assay; IEP expression pattern; IGI genetic interaction; IMP mutant phenotype

Genes annotated directly (63):
- Ire1 (Inositol-requiring enzyme-1): involved in, IDA PMID:34381963
- Atg18a (Autophagy-related 18a): involved in, IMP PMID:24265594; IMP PMID:24374083
- Vps39 (Vacuolar protein sorting 39): involved in, IMP PMID:24554766
- Atg3 (Autophagy-related 3): involved in, IMP PMID:24265594
- car (carnation): involved in, IMP PMID:24554766
- CG32547 (uncharacterized protein): involved in, IMP PMID:41385596
- BI-1 (Bax Inhibitor-1): involved in, IMP PMID:21926971
- Gnmt (Glycine N-methyltransferase): involved in, IMP PMID:24746817
- Erk7 (Extracellularly regulated kinase 7): involved in, IMP PMID:25393288
- rl (rolled): involved in, IMP PMID:18794330
- Raf (Raf oncogene): involved in, IMP PMID:18794330
- Pi3K59F (Phosphatidylinositol 3-kinase 59F): involved in, IMP PMID:18474623
- Vps11 (Vacuolar protein sorting 11): involved in, IMP PMID:24554766
- Ilp6 (Insulin-like peptide 6): involved in, IMP PMID:25472843
- Mitf (mitf): involved in, IMP PMID:26761346
- HDAC4 (Histone deacetylase 4): involved in, IEP PMID:25996931
- Lst (Limostatin): involved in, IEP PMID:25651184
- SNF4Agamma (SNF4/AMP-activated protein kinase gamma subunit): involved in, IMP PMID:20862213
- Ets97D (Ets at 97D): involved in, IMP PMID:19742324
- AkhR (Adipokinetic hormone receptor): involved in, IMP PMID:29017032
- Atg2 (Autophagy-related 2): involved in, IMP PMID:24265594
- Atg16 (Autophagy-related 16): involved in, IMP PMID:24265594
- Vps16A (Vacuolar protein sorting 16A): involved in, IMP PMID:24554766
- p53 (p53): involved in, IMP PMID:18794330; IMP PMID:25393288
- Glys (Glycogen synthase): involved in, IMP PMID:24265594
- Lrrk (Leucine-rich repeat kinase): involved in, IMP PMID:27720484
- Nprl3 (Nitrogen permease regulator-like 3): involved in, IMP PMID:27672113
- Itpr (Inositol 1,4,5,-trisphosphate receptor): involved in, IMP PMID:29017032
- Ras85D (Ras oncogene at 85D): involved in, IMP PMID:18794330
- Syx17 (Syntaxin 17): involved in, IMP PMID:24554766
- EndoA (Endophilin A): involved in, IGI with Lrrk PMID:27720484; IMP PMID:27720484
- dor (deep orange): involved in, IMP PMID:24554766
- InR (Insulin-like receptor): involved in, IMP PMID:25472843
- Sirt4 (Sirtuin 4): involved in, IMP PMID:29378963
- Lpin (Lipin): involved in, IMP PMID:26490996
- DopEcR (Dopamine/Ecdysteroid receptor): involved in, IDA PMID:22304923
- Rack1 (Receptor of activated protein kinase C 1): involved in, IMP PMID:22562043
- rictor (rapamycin-insensitive companion of Tor): involved in, IDA PMID:24643112
- Atg12 (Autophagy-related 12): involved in, IMP PMID:24265594
- Atg6 (Autophagy-related 6): involved in, IMP PMID:24265594
- spin (spinster): involved in, IMP PMID:21518918
- Nprl2 (Nitrogen permease regulator-like 2): involved in, IMP PMID:27672113
- Dcp-1 (Death caspase-1): involved in, IMP PMID:18794330
- Bruce (BIR repeat containing ubiquitin-conjugating enzyme): involved in, IMP PMID:18794330
- BubR1 (Bub1-related kinase): involved in, IMP PMID:38334966
- Atg7 (Autophagy-related 7): involved in, IMP PMID:18794330
- Debcl (Death executioner Bcl-2): involved in, IMP PMID:18794330
- AMPKalpha (AMP-activated protein kinase alpha subunit): involved in, IMP PMID:20862213; IMP PMID:35177854
- RagA-B (Ras-related GTP binding A/B): involved in, IMP PMID:18604198; IBA
- Atg9 (Autophagy-related 9): involved in, IMP PMID:24265594; IMP PMID:24268699
- hid (head involution defective): involved in, IMP PMID:18794330
- CaMKII (Calcium/calmodulin-dependent protein kinase II): involved in, IMP PMID:29017032
- melt (melted): involved in, IMP PMID:16054033
- lncRNA:Irar (Insulin receptor-associated lncRNA): involved in, IMP PMID:34923706
- Atg5 (Autophagy-related 5): involved in, IMP PMID:24265594
- Pi3K92E (Phosphatidylinositol 3-kinase 92E): involved in, IMP PMID:19540338
- foxo (forkhead box, sub-group O): involved in, IMP PMID:12908874; IMP PMID:18177722; IMP PMID:18234213; IEP PMID:21565616
- Atg1 (Autophagy-related 1): involved in, IMP PMID:19540338
- lt (light): involved in, IMP PMID:24554766; IBA
- Atg17 (Autophagy-related 17): involved in, IMP PMID:24265594
- GLaz (Glial Lazarillo): involved in, IMP PMID:16581512; IMP PMID:16581513
- Buffy (buffy): involved in, IMP PMID:18794330
- chico (chico): involved in, IMP PMID:25472843

Genes annotated directly: involved in, IBA (6):
Pak3, mbt, Atg14, Pak, RagC-D, raptor

Shown not to apply (1):
- bsk (basket): involved in, IMP PMID:19540338

Further genes annotated to more specific terms (17):
Wdr24 mio Nup44A CG11596 Adgf-A Rel egr Iml1 Sesn Atg8b l(3)80Fj Gcn2 Wdr59 Vps15 Sec13 Sec16 Atg8a
